Organism: Homo sapiens
Source: GTRD 20.06 (part 2 of 4)
Method: at least one ChIP-seq meta-cluster of the factor in the promoter, -1000 to +100 bp from the transcription start site

Bound genes, continued:
NR1D1, ALG10B, MTDH, OTUD7B, AC024267.6, TMEM140, PIGB, ERMARD, HELQ, TCEAL8, ENSG00000279114, DOCK9, LOC102724023, ATP5MC1, ZNF79, F8, ATP9A, TXNIP, GTF2A2, ENSG00000227589, ZNF620, RABL2B, MID1IP1, SLC34A1, TAB1,
ENSG00000267750, BX284668.6, HERC3, CCT3, PLAG1, SAC3D1, SYNCRIP, FOXP1, UTP15, LOX, TOR1AIP2, DTX2, TNS2-AS1, ACSF3, SH2D6, ENOSF1, ENSG00000227946, SLC41A3, PELP1, MCM8-AS1, MIR4505, ENSG00000225513, ENSG00000255234, VANGL1, TK2,
VPS45, KLHL2, IL1RN, GTPBP1, NXF1, CDKN2B, RNVU1-26, PDZD8, RNF38, TFIP11, ENSG00000260213, LRIG2, TMEM169, RHOBTB2, ZC3H12D, PARP2, ST7-OT4, TSPAN31, FRAS1, ENSG00000233396, ADD3-AS1, ENSG00000152926, OSMR, CCZ1, GAS2L3,
SLC25A32, EXOSC3, SLC35A2, TBX6, ZSWIM6, MAB21L4, FUT4, SMIM15, NFE2, AP000769.2, FASTKD3, WDR4, NSUN4, MIR5588, RN7SKP114, CCT6P1, SUGT1P3, COIL, FCHSD2, ARRB2, RGS14, DHX29, ENSG00000272762, ENSG00000278400, AC079610.1,
MED15P9, FBXO32, RBMS1, COA4, FRAT2, DCAF6, MSTO1, NAAA, MCCC1, NKD1, HCN3, RUMY1, SLC11A2, CEP170B, SDAD1P1, ASNSD1, MIDN, ENSG00000216775, TMEM127, WDR81, CABLES2, LINC01426, DCTN6, ZSCAN30, TMEM87B,
TRIM35, CCDC91, OSGEPL1, NVL, TMEM41A, ZFP30, SDHC, FANCE, BUB3, SNHG25, PTOV1, SASS6, EEFSEC, TBC1D22A, BAG6, A1CF, IKBKG, ZFP36L2, RPL4, ENSG00000234685, CTCF, LRRC46, NABP1, WDR83, ETFB,
GTPBP3, F11, ENSG00000223799, MIR191, DGCR2, ENSG00000224467, ENSG00000230310, ENSG00000259577, ENSG00000256594, ZNF326, SLC38A2-AS1, RIGI, ZNF543, EMX1, MACROH2A1, ALDH5A1, IMPDH2, DERL2, ZNF358, ENSG00000253618, VAMP4, GPX2, ABCC5, TSPEAR-AS1, ENSG00000224579,
ARMC1, ASH2L, ADAMTSL4, ENSG00000261485, PLEKHM3, YARS1, AC040914.1, RBM27-POU4F3, DBP, ZBTB34, MYL11, MKNK1, CAPNS1, AC010327.5, C8orf44, STMN3, NDRG2, ENSG00000259409, ENSG00000249540, LRFN2, SHISA5, AC233992.3, RILPL1, NUP205, YIF1B,
SHB, RO60, KLF13, NFKB2, SNAPC3, ACBD4, ALDH1A2, GNE, PANK4, ENSG00000260475, TBC1D31, DST, PGBD1, AP000692.2, GASK1B-AS1, PGD, MMP11, LARS2, RBIS, NUP93, STX10, PTK7, SACK1D, MPC1, ARHGAP29,
CINP, GPLD1, WRAP53, RPE, KTN1, SWAP70, LOC105372480, MIEF1, BCL9L, VEZF1, BCKDHB, RSU1, STX2, ENSG00000283430, ZNF107, BAD, TSLIG2, PRODH2, ZNF20, ABI1, SERPINH1, NUP155, TTC23, FAM184A, IFFO1,
ENSG00000202360, TIMM22, CTIF, TPST1, CAV2, SNORD35B, TMCC1, CCNE1, ENSG00000248275, FZD5, ENAH, ENSG00000255439, ENSG00000264057, ENSG00000225979, NHSL1, Z93930.2, SANBR, WASHC5, ENSG00000144785, CDK5RAP2, UBE2L3, PIGO-AS1, TYMS, NAGPA-AS1, SUPV3L1,
ENSG00000233998, SGPP1, ADCY7, TOR1B, C2CD3, NAMPT, HNRNPAB, AL513211.1, RREB1, HOMER1, ATP8B3, ESR2, PIGL, WFDC3, MVD, LAMTOR3, SSBP1, ALCAM, AL139035.1, DALRD3, C14orf119, CTTN, COG2, ENSG00000141858, CNDP2,
CIB1, PCYOX1L, ZNF714, GOLT1A, MAPK7, ZNF296, CIRSR, LINC01844, HNF1A, ABHD17A, AKAP3, PRP4K, TBCC, LOC100507053, FAM110B, TEF, ENSG00000273269, RPL10, AC242426.2, PDCD2L, BRPF1, EOLA1-DT, ABHD16A, TMEM220-AS1, RPH3AL,
ENSG00000272104, WASHC2FP, ZBED8, PPP4R3B, ALDH7A1, RPLP1, RMRP, CLOCK, PSMG3, POLR2J3-UPK3BL2, ZNF724, FAM222A, AL138762.1, TOR1A, SNRPF-DT, FAAH, ELOA-AS1, ZNF212, CZIB, CDC73, AC005342.1, ALG14, ANKRD13A, VPS26B, METTL22,
PYROXD1, WDR55, GATB, LRIG3, AC007663.3, SEPTIN10, YWHAG, SPRYD3, OST4, EPS8, CDKL4, NDUFA9, SLC50A1, TOR4A, RPL5, RAB5C, YJU2, ENSG00000254027, DYNLT2, H2BC15, CASZ1, SLC7A6, MYL6B, TRDMT1, WWC2,
ENSG00000228065, CFAP68, TMF1, APOC1, LIMK2, MRS2, CDK9, GPR17, ENSG00000280161, KIF15, ABCB9, RPL24, ELL, CCZ1B, RUFY1, ENSG00000223734, TRMT11, SCGN, OSBPL3, RRP7A, CUL2, ANKRD50, TUBGCP3, MCPH1, SCAT1,
ENSG00000265451, TLE3, NUMA1, ENSG00000266575, USF2, RNF103, RPS6KL1, ENSG00000266929, ENSG00000258457, ORC1, ZSWIM1, PEX14, ZDBF2, ZNF514, GPD1L, TDP1, C1orf35, ZBTB45, ROCK1, ATP6V1G1, POFUT1, AC120498.9, ENSG00000256028, CYB561D1, ATRN,
AC139530.1, SLC23A1, DPCD, DDX41, MAEA, TBC1D15, UQCR11, VAMP3, TBL3, RAD52, ZNF652, TAF13, PCSK6, GOT2, RPS14, NOL7, METTL2A, CCN1, RHCE, MPDU1, CSTF3-DT, RAB17, MLNR, COMMD1, NDUFA2,
CRCP, DNAJC24, IFT25, KAT2A, TAF6, AC073263.2, AC087289.2, ETFDH, MIR345, ASS1, VPS26C, YTHDF1, DHX32, CLCN3, MXD4, BNIP2, BUB1B, NOLC1, TTC13, CPSF6, SIRPA, RELA, VTI1A, ENSG00000159247, TPRN,
RAB33B, MORN2, AFDN, SMIM12, CLUH, SLC37A4, ARL13B, AL163953.1, ZC3HAV1, C2orf78, TMEM214, AKAP13, WDR18, SLC30A5, PRXL2B, PRKRIP1, INPP5B, NEDD1, PDXDC2P-NPIPB14P, OSTC, RPL26, NFKBIL1, AC007250.1, VAMP8, TMEM187,
RILPL2, AC099343.2, PDPR2P, CAMSAP2, PGAM1, ENSG00000272172, TDRD7, DNER, UIMC1, PMS2P4, SPON2, MISFA, Z93930.3, ZNF836, SEC61A2, BNIP1, BTBD16, PPP1R9B, SERTAD3, GRSF1, ACTG1, PPP2R3B, LPGAT1-AS1, RORC, ENSG00000267858,
LOC107985532, CSNK1D, ENSG00000270562, LOC105377329, ATF5, ZNF562, DLK1, CDC6, STRADB, ENSG00000236153, ZNF827, METTL13, TNKS2-DT, SEC23B, AC114803.1, NOP16, ZNF688, ATP6V0A2, RNU5F-1, MTA2, RAB26, SLC39A4, GPS2, MPDU1-AS1, LRRC9,
GPBP1, BCL2L12, RPLP2, APOB, EXOG, DCDC1, MTOR, PPP1R37, HMOX1, FAM222A-AS1, AL137009.1, FOXO1, DCUN1D4, EPHX2, NPLOC4, BCL7C, ENSG00000260249, TXNRD2, ENSG00000280671, WDR11, RANBP6, AC134772.1, ZNF232, ENSG00000237021, GABARAP,
RPGR, ENSG00000273571, SZRD1, THOP1, MASP2, DOCK7-DT, LINC01431, METTL4, ATF7IP, MAT2A, FOXRED2, AARS1, TBC1D14, ENSG00000259943, AL592494.2, HMOX2, ENSG00000231188, MYLK, SNTG1, ITPR1-DT, STRADA, ENSG00000273674, PDZD11, SLF1, C9orf43,
TOB2, DYNC2LI1, GPR19, ASAP2, ANKHD1-EIF4EBP3, LOC101927608, EME2, AC145207.7, AC027644.3, RNF13, ACADSB, POLR3B, ATP8B1-AS1, AP1G2, SLCO4C1, KANSL1-AS1, RASSF4, TICAM1, CKAP2-DT, CLNS1A, FXR2, ZDHHC3, DIAPH1, ZNF92, ENSG00000272894,
LYRM1, LIN28B-AS1, PRMT7, TPCN1, TMEM69, H1-10, MRPL3, LMNB1, DIXDC1, SAT1-DT, USP3-AS1, SNAPC1, ZNF160, MIR3912, PRKACA, ADPRM, SARAF, IGSF23, ISM1, UBXN4, WDR25, CTBP1-DT, NFS1, RNU5E-4P, GRK4,
ECT2, RPF1, EIF3G, PLEKHN1, VPS39, CDC20, ABHD14A, TRIM39, EHMT2, TIMM50, TRAPPC5, AL365295.1, EPM2A, ADRM1, SCAMP1, NCBP2, PAPOLA, ZNF133, CBR4, ENSG00000255400, UBE2N, DIDO1, TMEM14C, SERPINI1, CC2D2B,
SNRNP27, MRPL52, DHX40, PAQR4, UBE2Q1, ENSG00000225650, SIL1, AF131216.4, PALS2, CPNE1, RIOK3, SPEN, COXFA4, ALDOA, PRXL2C, PSMB3, LRRC37A3, PGGT1B, ERCC4, CHSY3, SYMPK, TBC1D9B, BORCS8, ENSG00000228933, UBE2I,
GPR107, ELAC1, TGIF1, AL162386.2, CAPZB, PCK2, NAXE, SMG8, SLBP, TMEM79, LRRC61, FBXW2, LIFR-AS1, CCDC77, TIMM8B, ENSG00000159216, ENSG00000265342, YDJC, ENSG00000254779, NSDHL, NATD1, AC132872.2, PTPRN, AP4B1, STYXL1,
CDC42SE1, ENSG00000244879, ELOA, SNAP23, DUS1L, PANK2, NEDD8-MDP1, MYDGF, MYO19, AC017104.1, Z99572.1, ALOX15, ENSG00000241146, SDHAF3, AL008718.2, WRNIP1, HK2, PFKFB3, MADD, SRC, ENSG00000261202, AP001269.4, SCOC, SLC25A43, CLN3,
SLC49A3, MHENCR, EFCAB13, MFF-DT, NOC3L, HTR7P1, UCHL3, NRDE2, CCDC13-AS1, LEMD2, AC012313.9, MAPT, MIR4458HG, AURKB, AKR1A1, CDC42, SAMTOR, SLC26A1, SOX9-AS1, AC016773.1, RAB8A, EIF4H, COA8, AL133343.1, ZNF628,
TSNAX-DT, FAHD1, MFF, CEP43, EXD2, MTMR10, AL357078.1, ENSG00000236643, GPHRB, ANKRD13C-DT, DMAC2L, SKA1, AC004233.3, LINC00881, CHCHD6, KRABD4, ZNF664, ZNF436, ZNF341, KPNB1-DT, TCP11L2, GAPDH, RAMAC, SLC7A6OS, SLC35D2,
DCXR, RAB6A, ARFGEF3, GPSM3, DYNC1I2, ESRP2, FBXO30, AC138932.2, ENTPD1-AS1, TINF2, KCNC3, INTS6-AS1, ZNF3, CYP4F12, NECAP1, DBR1, YWHAE, SLC12A4, FKBP1A, EIF2AK1, SH3BP1, ATP13A4, C5orf15, FO704657.1, PPP2R5A,
DBT, LEAP2, TMEM62, THAP6, TSG101, ENSG00000196096, DNAAF4-CCPG1, AC069185.1, DEF8, SMG1P3, ACSS3, MPI, ZNF525, PRKAB1-AS1, IDNK, PPT1, SHC2, DPP8, HSD17B6, SCRN3, NIT1, ENSG00000260285, GLT8D1, ENSG00000224647, VLDLR-AS1,
PRKAB1, RARS1, RPL15, LY6S-AS1, SF3A3, ENSG00000279901, CDKN2C, SLC35B1, PUF60, CAMSAP3, TADA2A, SETX, TP53BP2, SCN4B, ERP29, RWDD3-DT, DVL1, TRMT61B, ENSG00000250644, ATP13A3, GPR199P, ENSG00000255992, ANKRD26, CDC7, ANKRD9,
RNF40, COX6B1, RPL41, CHORDC1, CLTC, DNM1L, EIF3L, ZNF232-AS1, SIRAL1, HMMR, ENSG00000186301, KIF21A, UBA52, NUP88, ENSG00000111850, ACLY, ENSG00000198211, STK36, LOC105373974, ZFY, DPH5, LETMD1, PSMD8, ZNF592, TMEM255A,
ENSG00000277112, DCAF11, KIAA0825, GPX1, DZANK1, CENPC, RNU5E-6P, PELP1-DT, STARD3, CITED2, XTBD1, PLEKHM1P1, FAM114A2, BDH1, ENSA, PTPRS, NBR2, SNAP25-AS1, CCNL1, PSMC3IP, CHD4, MIR1915, JUNB, DCTD, GRWD1,
ENSG00000257052, ENSG00000274760, FHL3, ENSG00000231566, ENTPD7, NFIL3, MAGOH-DT, SZT2, TXLNGY, APC2, TMEM129, CDK2AP1, KAT7, UCHL5, HSF2BP, EAF2, ENSG00000251131, RPL19, CCDC14, MAGIX, USP8, SLC35D4, NEIL3, SLC9D1, FAAP100,
C3, AC004771.3, GDPGP1, SLC60A2-DT, ARHGEF37, TSNAX-DISC1, MSRB3, FGD5-AS1, RFX5, PEX12, DNAH14, FIG4, CRADD, ENSG00000197912, SLC7A2, NFKBIA, HMGN3, ITCH, F2, SNX25P1, SLC25A19, PSMA7, PARP10, LETM1, MIPEP,
EIF3D, ACSM1, AL807757.2, TTC17, TSSK6, FNTB, FAM114A1, MAP3K9, CSNK1A1, ORMDL1, LITAF, ENSG00000283563, CHMP1A, LMNB1-DT, LSM8, FTX, PEF1, THOC2, MMP14, NT5DC2, CEP120, ENSG00000283299, SNORA48, GTF2IRD1P1, RPSAP31,
RAP1B, RNF114, ENSG00000224043, H4C16, SMYD5, HIGD2B, DXO, ZNF24, ASXL1, RTN4IP1, STMP1, SECTM1, B3GAT3, ZNFX1, LINC02288, FNBP4, OSTF1, PRKDC, BCS1L, PSMF1, FBXW4, LMTK2, FAM111A-DT, AC245014.3, STARD13,
ZNF487, LTBP1, ENSG00000204860, SKIC8, RBM26-AS1, FBXO45, INTS4, CEP44, ENSG00000229539, GATAD2B, CFAP298, TSACC, BLTP1, SLC10A7, SLC41A2, AL357314.1, VCPKMT, COX18, TMEM134, ZBTB35, LAMTOR2, CSNK1G2, KDM5A, RARS2, FAH,
ZNF225-AS1, TIPIN, SESN1, SRSF3, AC068473.5, WDPCP, CWC25, ZBTB3, P3H3, NDUFC2, ENSG00000180071, MFSD1, MALAT1, DUT-AS1, ENSG00000227236, CNNM2, ENSG00000259738, PPFIA3, CDV3, QRICH1, ALDH3A2, NDOR1, DHODH, SHPK, SMC2,
CRELD1, ENSG00000119812, RPP21, STAT2, VKORC1, SMAD5, TMEM203, MINCR, SPCS2, DNAAF5, DHX8, SHMT2, ENSG00000239969, AL139412.1, PHF7, LOC107986277, ATP5PO, TBC1D19, SLC2A14, INTS1, LRR1, AC104187.1, SLC35B3, PGAP1, ELOC,
RBM18, EXOC3L4, NKAPP1, ACTR3C, ESD, CHROMR, ENSG00000258048, GNB5, MTCP1, PNN-AS1, CLINT1, NSMCE1-DT, TBKBP1, MROH1, ZCWPW1, BTNL12P, BIN1, SLC30A6-DT, MOAP1, ENSG00000264187, STK38, CHMP6, CRYZL2P-SEC16B, ACTR1B, ZNF225,
FSAF1, GNPNAT1, FBF1, ENSG00000176700, PDGFB, CTXN2, POLR2E, CCL20, PRKCE, STAG2, TTC1, PPT2-EGFL8, ABCC6P1, SP3, NAV2, PLXNB3, TSTD2, FBXO44, IQGAP3, ULBP1, CCDC97, ATXN1L, ING5, VTRNA1-2, ZNF573,
NFYB, ADRA1D, WDR12, SKA2, IKZF3, LOC105370947, UBA2, ENSG00000227482, CASP2, RRP15, ENSG00000255508, AC114488.3, PRDX2, MCC, TMEM144, CPLX2, NOL9, ENSG00000200084, ATRX, SIRT3, YTHDC2, KDM4D, LIME1, LINC01145, PGK1,
TRIM74, RELT, LTAP1, ARHGAP12, STXBP5, CXXC1, ARHGEF28, SLC38A12, ADAMTS6, PML, GATC, TSR3, DNAH2, ENSG00000273066, FMNL2, SCAMP1-AS1, ARHGEF3, ENSG00000260565, MIR4515, NEU3, ENSG00000271099, HDLBP, CCDC43, SECISBP2, LGALS8-AS1,
COX16, PPIA, CENPA, SNX8, ARSA, ZNF609, MICOS10-DT, SH3YL1, IL40, POLA2, NBPF9, AC026401.2, EPM2A-DT, ENSG00000275395, PEX2, ENSG00000267598, AC005786.2, ROBO3, PTK6, FRMD3, TECR, TOM1L2, ENSG00000259088, LINC01970, ACACA,
GZF1, SYP, H2AZ2-DT, SUV39H1, SYNJ1, LOC100288637, CLUHP3, LOC101928565, ENSG00000254692, LINC01767, ERLEC1, REEP4, ATP11B, KMT5A, NOXA1, ENSG00000237945, SNORD1C, ENSG00000225850, FDFT1, CCDC15, SRSF7, AEN, YWHAB, ENSG00000226419, ENSG00000256950,
AP001437.1, ISG20L2, ZFP82, AMDHD2, ENSG00000215447, UGDH, GET3, FEM1B, AC093484.2, DTX4, TATDN1, AL022157.1, MAPK9-DT, HIPK1, SIX1, BCL7B, TNFRSF21, ATP1B3, LINC01843, MIR4665, KIAA1586, ENSG00000279283, ZMYND15, MED18, KHDRBS1,
ENSG00000214559, SYNE4, MAPK14, TRIM33, ARLN, PIGP, NCBP3, SMCR8, AGGF1, ENSG00000280303, SMARCAD1-DT, SUDS3, ABT1, TXNRD1, TRAM1, MISP3, TJP1, CRYBB2P1, TPM4, NDUFV2-AS1, HSP90B1, ATP5PB, RPS28, PIGV, IPO11,
CANX, MTRFR, SMC3, SEC23A-AS1, SPATA4, DVL2, PNKP, RILP, SUN2, KDM5C, ZWILCH, ENSG00000258658, MRFAP1, G6PC3, SCARNA16, ATG7, CRYZL1, HSPBP1, CTBS, HEATR6, AC103591.3, TAPT1-AS1, OIP5, TRAF2, UHMK1,
SMUG1, CHKB, LMAN2, UAP1L1, ZFAND4, LEPROTL1, TUBA1B, ENSG00000115239, BBIP1, AC127002.2, FPGS, DBIL5P, INTS5, PLEC, SOD2, MRPS6, CALU, TPI1P2, PLSCR1, ENSG00000250622, WDR53, HNRNPUL1, MOCS2, SELENOF, BCL6,
AHSG, WDR83OS, ZMYM6, DCAF4, MAPK1, ZNHIT1, VTA1, FAM133B, LGALS8, ATF7, POLG2, RBX1, GFM1, NUB1, TIMM23, AP003068.1, ATXN10, JMJD7-PLA2G4B, ENSG00000245322, IQCN, TPK1, XPO1, LYPLA2, SQOR, ENSG00000177337,
RNF220, ATG4A, SLC2A13, ANKIB1, KIAA0513, TAOK3, GTF3C3, GLB1L, MIR3928, RNF168, APOBEC3C, CLASRP, DZIP1, CYB5R1, ANKEF1, PTOV1-AS1, ENSG00000261348, PBX2, POM121C, APEH, RNA5SP200, RCCD1, TEX10, DECR1, CEBPZOS,
RNASE4, AL139424.1, PROSER2-AS1, MAX, CCNT2, DDX49, ZNF503, PLPP6, RELL2, CILK1, DNTTIP1, C2CD2L, SFMBT1, LIMS1, MTO1, STAU2, ASB9, ACOT7, FBXO41, PSMD3, RNF123, DNAJB1, PALMD, ZC3H10, OSBP2,
AC005225.2, TAF6L, SMPD2, ENSG00000257252, TCTN3, DAAM1, HSPB1, PHLDB3, PAXBP1-AS1, TM7SF2, LOC124904154, ZNF407-AS1, AL139288.1, MRPL12, ENSG00000274322, PEX1, CLDN6, LENG8-AS1, MAD2L1BP, TMEM219, RRM1, CCDC137, S100A2, RABIF, SPTAN1,
MLLT1, JADE2, RNASEH2A, DRAM2, ZNF148, MTFMT, ZNF496, KIF20A, SMAD7, PLXND1, ASAP1, PDSS1, KDM3B, ESPL1, GDF5, NKAP, FADS2, LMF2, SAAL1, ALKBH3, CENPE, EIF4EBP1, SEPTIN7P2, TSHZ1, MTRF1,
ODAD3, APOC3, PIM1, GPANK1, ENSG00000255968, ECHS1, DERA, UBE2Q2P13, SRARP, RELN, CDPF1, Z94721.1, UBXN2A, RAPGEF5, SRP14, SNAI1, APOE, CSTF3, XRCC4, FAM24B, TEFM, GBA2, DOK6, CCDC61, AC002310.4,
DDX42, RPSA, DENND11, TXNL4B, MCM3AP-AS1, PDXDC1, DOK4, CKAP5, HDAC11-AS1, AC013726.1, CAMK2B, DHFR2, CLCN7, ENSG00000246560, FAM13A, PBX3, ENSG00000225880, ENSG00000248101, NDUFS3, NCKAP5L, OGFOD2, HSPE1, RAB3GAP2, ZNF417, RPS2,
MIR5093, CDC14B, DGKD, NUTM2A-AS1, RTEL1, RNASEH1-DT, SIK2, PGM2L1, NOP10, SCG3, CCDC6, H2AC13, LIN54, ENSG00000214439, NOL4L, GLUD1, EIF1B, ZNG1E, RNU12, CCDC138, PDCL3, TMED7-TICAM2, CXXC5, AC242426.3, MAST4,
NCBP2AS2, HAUS6, SLC22A9, ENSG00000277511, PURG, ENSG00000264545, NEU4, MBTD1, TSTD3, MPST, PRRT1, RB1-DT, CLP1, TWSG1, CCDC121, ARMC9, LOC124900291, ZNF564, AL392172.1, NR6A1, CFAP298-TCP10L, SNORD43, ENSG00000262728, ENSG00000279212, DENND10,
DHX37, CRELD2, ENSG00000283321, LRPAP1, COG4, DGCR8, SNORD42B, ENSG00000242337, LOC124904695, NAT9, H2BC8, PRRT3-AS1, ELL3, AC111182.1, APOO, BHLHA15, CCT5, IL11, PRPF31, AC123595.2, UVRAG, CAP1P2, MRFAP1L1, NBPF12, ZNF606-AS1,
LOC105371083, AL513165.1, DHRS4L2, Z93241.1, A2M, ADPGK, AFG3L2, AC011468.5, SNX3, FOXN3, TRPV2, ENSG00000280211, AL136141.1, BIRC2, AC137834.2, PSMC2, CCDC83, MIOS, ZNF329, SPA17, CHCHD2, PSMA6, CKB, KPNA1, FBXW9,
MED21, PDE4DIP, ATG9A, MTERF3, RRN3, ADH6, CLDN1, ENSG00000270876, ELOVL6, CRLS1, PSMD1, ZNF613, ENSG00000272921, CASC2, ENSG00000167807, GATD1-DT, RAB30, INPP1, KIDINS220, TIGD5, ENSG00000249240, ZNF451, VLDLR, PLCD3, AC006483.2,
AL160291.1, ZNF512B, TMEM170B, NDUFAF8, IQCK, LOC105370103, FANCB, STX18-AS1, MAP3K5, RPL7A, ACTMAP, ANP32A, ENSG00000228274, ENSG00000247317, TRAPPC3, PHKB, BICD2, ENSG00000214646, FOXP4, GREB1, ERLN, IL5RA, ZNF862, AP4S1, PPP1R9A,
AOPEP, ZNF316, ENSG00000255921, PREPL, ASTE1, MCTS1, AC016738.1, TRIB1, C19orf12, UNC13D, TMX4, COPE, YTHDF3, EPHX1, EMC8, DNAJB12, RAB11FIP3, FARS2, CFAP52, TMEM217, CDK17, REEP3, YARS2, LOC124902108, PEDS1-UBE2V1,
STK38L, DCAKD, H2BC14, FBXO34-AS1, ABR, PGAM5, SND1, TBL1XR1, UFD1, H3C4, SCNN1A, ENSG00000261514, DHX38, PEBP4, ZBTB7A, RPF2, RSL1D1, KLHDC3, C2orf68, GMIP, TUBB2A, COMMD4, SMG9, CPTP, PIKFYVE,
FCHO2, PPP1R35, PCSK7, KARS1, CHUK, COL4A5, AKAP9, ENSG00000185168, SEC14L5, ENSG00000272980, APP-DT, ALKBH4, RPL26L1-AS1, SIPA1, POLR3C, SPOUT1, CNNM3, AC096920.1, ABCA3, HSD17B11, PITHD1, RPS27, AC108751.4, TRMT10C, CAB39,
AC118755.2, MEA1, RPS3A, XPA, EDEM2, PUM1, ITGB1-DT, CANT1, RBM3, HOOK2, PHLDB2, C10orf88, DTL, TDRKH-AS1, CHIC2, AP005329.3, COQ9, ARHGEF17-AS1, PGBD2, ZBTB44, YBX3, ZNF567, EPHA3, CCDC38, KIFC2,
NOP58, LINC02226, TMEM167B-DT, FKTN-AS1, MIX23, CHMP4A, IFT88, ZFX-AS1, RAB20, ENSG00000258539, GARS1, ENSG00000270299, CCDC163, RNF115, FBXO8, SCMH1-DT, ARHGEF11, PPP1R3C, ZNF557, ARHGAP42, ARPP19, RER1, AL157400.3, ENSG00000234350, GAK,
ZNF143-AS1, HAPSTR1, TLNRD1, DPY19L1, ENSG00000280129, MIR3124, CAPZA2, TRIT1, NHERF2, ACAP3, AC023790.2, SLC4A1AP, RAF1, KMT2A, LOC100130612, TXNL1, XRCC3, ZNF48, PACSIN2, EDC3, HNRNPA1, ZBED4, HSPA5, LIG4, AP000350.5,
ZNF767P, ST7-AS1, ENSG00000244167, STAT6, RACGAP1, RSBN1, ENSG00000140650, NDUFAF6, MAFA, RASGRF1, GRHPR, HMGN1, RPS24, AQR, LDLR, ST13, AC074044.1, C14orf93, ENSG00000258881, EIF4G1, SAFB, ATP1B1, C11orf24, MARK2, ENSG00000276784,
MRPL46, GPS1, ING3, PKM, TMPO, HCG18, ZNF57, ADAT2, TPM1, SIGMAR1, LYPLAL1, ENSG00000258790, ABCA17P, ENSG00000267751, PAK4, SLC6A11, MRPL16, DCLRE1B, TSGA10, MCTS2, COX5A, BBS10, CDC25A, MTA1, LINC01399,
CNOT6L, HMGN2, ARB2A, DNAJC3-DT, IL18R1, RFC4, ZNF155, LINC00543, EMC3, PHF21A, HMGA1, NKPD1, C19orf67, BMF, GLRX3, TBC1D4, GOLGA5, PITRM1, HNRNPUL2-BSCL2, SELENOH, KNOP1, GCH1, ENSG00000258655, MTMR4, FAM120B,
IFIT3, TMEM263-DT, AUH, ENDOV, RGN, C2orf42, ZC3H7B, LOC124904890, SPCS1, LOC107984948, KLF6, NOS3, MIR7-3HG, CORO7-PAM16, ENSG00000259827, AC015802.4, TCIRG1, LINC01623, RPS6, HNRNPLL, AC078883.2, SMG1P5, PPP1R3D, ZNF892, TTC23L-AS1,
MIR2113HG, COX4I1, ACAD9, TNPO1, AC005696.1, ENSG00000237879, MYH9-DT, ARMC5, EML3, FHL1P1, CLASP1, ARMCX5-GPRASP2, CHST15, ZBED11, CALR3, SCO1, RASSF3-AS1, MICOS10, FMC1-LUC7L2, ENSG00000279886, TADA1, ENSG00000228043, NAB1, LMTK1, HDAC2,
FASTKD4, ZBTB18, PDLIM7, ARHGAP11B-DT, REX1BD, SBNO1, C19orf44, RPS2P32, MPHOSPH9, C9orf72, UBE2T, LINC02139, H3C9P, ALAS1, PKNOX1, EPC2, MALT1, SKP2, ENSG00000268643, PINK1, BPNT1, ARHGEF17, PPM1G, GNAT2, POLR3E,
TTC12-DT, SLC51B, DCBLD1, FAM110C, AC133552.5, UNC45A, CHRAC1, MZT2B, BUD13, MAP4K4, SLC29A3, ZCCHC2, STXBP1, MSH5, ENSG00000235944, AL592071.1, ITSN2, SRRT, SORD2P, ENSG00000148362, CENPU, RTL10, SSB, FAM151B-DT, WDR33,
HDAC10, AGAP3, ENSG00000246263, RNF111, DYNC2I2, MYBBP1A, LOC105371824, ZNF385A, ELF3, PELATON, EARS2, RUNDC3B, LOC124902280, SDHAP4, UBE2F, ENSG00000261130, PRKY, YIPF2, REV3L, SEC61G, RAB1A, MARVELD2, CFAP65-AS1, CHKB-DT, LYSMD3,
SLC26A2, PRKCSH, HMGCS1, DUSP28, DNAAF9, APPL2, ATAT1, LRRC58, BMS1P4-AGAP5, ENSG00000234494, AXDND1, ENSG00000226314, TOX4, NSA2, MRPL11, NCAPG2, LINC01126, ARIH2OS, IQGAP2, POLR2I, ITGA6, NRL, CTDNEP1, INTS6, HDAC3,
ZNF800, LUC7L2, ABI2, RMI1, EEA1, BCORL1, NARS2, AL162231.2, ENSG00000167774, TTC27, MOCOS, GCA, SACM1L, ECSIT, RSRP1, LINC03011, ANKRD24, LINC02851, AC131235.3, ENSG00000244627, HSP90AB1, ZMIZ1-AS1, LOC101929408, AL592166.1, FAM27C,
RNASEK, NECAB3, FBXL9P, TRIM50, MAGT1, ATF4, PHPT1, ANAPC2, OIP5-AS1, CERS6, AANAT, ZFP90, B3GALNT2, SCARNA18B, CPSF4L, XPC, ENSG00000264772, ENSG00000240063, PLOD1, ENSG00000268750, COTL1, PDPR, LIN7C, NAGPA, CGGBP1,
NUTM1, GATA4, ADCY6-DT, AKIRIN1, SUPT5H, TALDO1, SNRPF, GEMIN5, MED9, DNPH1, MRPL58, RBM48, ENSG00000280040, RNU6-813P, ZNF460, AC022098.4, AL360012.1, ABCG2, EVPL, WARS2-AS1, POP1, AC107884.2, ZNF516-AS1, GCC2, MRPL44,
RABL6, ENSG00000269961, ATP5PF, SSC4D, RLIG1, LRRC34, DEDD2, TMEM259, SIAE, MAP3K2-DT, KANSL3, SLC9B2, C6orf89, USP2, SURF2, RPL36, ERVK3-1, TRNT1, UBE3D, ENSG00000158169, EVA1B, FAM76A, CMBL, OSBPL10, PDCD6IPP2,
SRP72P2, EXOC6, ENSG00000258101, GOLGA8A, TNFAIP1, PKIB, ERO1A, TTC6, ENSG00000230555, CDC25B, RBPMS-AS1, PRKD3, TENT5A, RPL37, TTBK2, TUBA3FP, UBE2D4, ATP7B, ICMT, ELF2, FBXO33, LOC100422399, PNRC2, CHST3, SPATS2L,
RCN1, NEK9, LMNB2, PMS1, BEND6, LPP-AS2, BRAP, HUWE1, CLCN2, DLD, ARSB, RPS4XP16, CLN8, ROR1, TM4SF19-AS1, KYAT1, MED22, NPRL2, SLC12A9-AS1, AC010997.5, NAA15, EAF1, STX5-DT, PTPN23, RAB1B,
ZFP69, FGA, STX12, RBBP6, SMOX, WDR77, ARAP1, CAMTA1, NUP210, B4GALT3, ZRANB2, C11orf98, DLC1, SRPK1, BCL2L1, STK33, NCOA3, VIRMA-DT, YIPF6, ENSG00000206417, ITPR3, SRRM5, POLR2H, SNX17, RAB40C,
AC074212.1, HRH3, CHPF2, FUNDC2, IFI35, EIF3I, ENSG00000272384, LITATS1, ANKRD52, GPATCH2L, CNOT7, NUP50, ENSG00000262481, USP35, ANXA6, ATP6V0C, ZCCHC8, RPL36A, LOC124901405, SNX30-DT, ADAT3, GLCE, PIH1D1, STOX1, SPIRE2,
ENSG00000283208, RHNO1, FAIM, C12orf60, ENSG00000272916, COQ2, ADAM9, RAB43, HSF4, HADHA, LOC105372705, MELK, RNF157, ENSG00000272277, CSE1L-DT, PSMG1, COA6, RAB11FIP2, ZNF555, NOL3, MRPS34, ZZZ3, PLPP3, NDUFB9, ZNF556,
SENP5, TMA7, ZNF219, GLG1, COMMD3-BMI1, CLIC4, CSPP1, LMBRD2, PRR4, DNAAF10, PER1, CBX5, ZSWIM9, AC005288.1, KIF18A, IL13RA1, UQCRFS1-DT, SLC6A9, BRD3, AC020659.2, PPT2, ENSG00000275198, AL109945.1, SNUPN, TSLIG3C,
CRYBG3, TMEM18, RCC1, KIAA1217, BLOC1S6, TRIM11, PAXIP1, CELSR3, ADISSP, ARHGEF25, BEND3, MPLKIP, ENSG00000272662, NOL10, UBL7, JARID2-AS1, ZNF227, ITGB3BP, QTRT1, ZNF654, C2CD2, ADAM17, GTF3C4, MAP3K11, PRR3,
MTHFD1, CNOT12, AC112907.1, NT5M, PFKFB4, CNPPD1, WDR31, LINC00216, ZNF142, TTPAL, CBFB, AC068724.1, ZNF558, C21orf58, RAD51C, RWDD3, UBE2A, PPIL6, ENSG00000259053, IPO9-AS1, DNAJB2, ABHD14A-ACY1, AC128709.3, ASB8, DAD1,
EWSAT1, OAS3, ENSG00000268364, PRMT1, SF3A2, BECN1, LEPROT, USO1, BAZ1A-AS1, SIN3A, PTPRH, SCTR-AS1, TPD52L2, SEC22B, TOPBP1, STXBP5-AS1, RXRB, POLR3G, MTCL2, SDHAF4, BRI3BP, PLD1, HNRNPA3, EMG1-1, CETN3,
KNTC1, EEF1E1, ATG14, THAP12, KMT2B, XPOT, NAA38, ENSG00000233058, FTCDNL1, ADO, AC093152.1, AC100791.1, SNHG5, UTP14A, SNU13, LOC105274304, AL137856.1, RAB24, TSPAN4, AC026202.2, MBD3L1, SYNGAP1, NKX3-2, AC011466.1, PRIM1,
NT5DC3, MIA2, GPR158, NIPA1, WNT10A, GPR63, PRC1, TCAIM, ENSG00000260806, RAB5B, EBLN3P, SGO1, ENSG00000251396, PCCB, DUSP12, POLR3F, PABPC1, NFIX, ENSG00000186448, HIST1H3C, CARS1, CD55, NIBAN2, ANKMY2, PPM1B,
MIR4466, SOX2-OT, FLVCR1, APRT, CAMK2D, CCM2, TAX1BP1, SLC17A5, ACTL6B, CCNT1, NPRL3, SUV39H2, ERV3-1, ENSG00000230021, COL6A4P1, AL365356.4, LOC100652758, AC073050.1, BNIP3, ZNF280C, DSC2, SYAP1, RBM28, PACRG, ZNF271P,
SKP1, MERTK, CIAO2B, C1orf53, SNX10, SLX9, XYLT2, SRSF8, KRAS, SPAG16, CSTF1, RNF44, SEPTIN7-DT, COASY, RIN1, H4C8, IPO5, MIR6853, RABEP1, FAM111A, SKAP2, PAIP1, ENSG00000270332, FITM2, RGS3,
ATP5F1C, HDAC5, DNAAF19, KIF3B, RAB21, ENSG00000262099, XPO7, IQCC, ENSG00000224505, NSUN5, ANKRD16, DDX39B-AS1, DDX18, ZNF143, STAM-DT, MGME1, COX20, MIR34AHG, LRRC8D, SEMA3G, AMZ2P1, HACD1, PSD2-AS1, CTBP1, TIMM29

Factor: DMAP1 (DNA methyltransferase 1 associated protein 1)
